# response to interferon-beta

Organism: Homo sapiens
Source: miEAA, miRPathDB GO Biological process mature

microRNAs (1):
hsa-miR-146a-5p
